MYH-9 related disease
Drosophila melanogaster, Alliance of Genome Resources disease annotations

A blood platelet disease that has material basis in mutations in the MYH9 gene. It is characterized by thrombocytopenia, enlarged platelets, sensorineural hearing loss and presenile cataract.

Identifier: DOID:0060651
Synonyms: Alport syndrome with leukocyte inclusions and macrothrombocytopenia; Alport syndrome with macrothrombocytopenia; APSM; autosomal dominant MYH9 spectrum disorders; BDPLT6; bleeding disorder, platelet-type, 6
Parent terms: is a sensorineural hearing loss; is a thrombocytopenia; is a blood platelet disease
Child terms with annotated genes: autosomal dominant nonsyndromic deafness 17 (1)
Evidence codes: IEA electronic annotation

Associated genes (1):
- zip (zipper): implicated, CEA (P{sqh-zip.R707C.GFP}unspecified) PMID:31615886; CEA (P{UAS-zip.GFP.R1171C}unspecified) PMID:27331610; CEA (P{UAS-zip.GFP.D1430N}unspecified) PMID:27331610; 3 more | marker via orthology, IEA based on MYH9 (Hsa) | implicated via orthology, IEA based on MYH9 (Hsa), Myh9 (Mmu)
